Organism: Mus musculus
Source: MSigDB 2026.2.Mm, Mammalian Phenotype Ontology

Members (5):
- Ar (androgen receptor)
- Hoxa10 (homeobox A10)
- Foxp3 (forkhead box P3)
- Cyp11a1 (cytochrome P450, family 11, subfamily a, polypeptide 1)
- Lbr (lamin B receptor)

Gene list: MP_ABSENT_SCROTUM
missing the external sac of skin that encloses the testes
Exact source: MP:0002670
